Organism: Gallus gallus
Source: Gene Ontology annotations
Aspect: cellular component
Evidence codes: IEA electronic annotation

Genes annotated directly (2):
- C1orf101 (chromosome 1 open reading frame 101): part of, IEA
- HSPA2 (heat shock protein family A (Hsp70) member 2): part of, IEA

GO term: CatSper complex
A sperm-specific voltage-gated calcium channel that controls the intracellular calcium ion concentration and, thereby, the swimming behavior of sperm. Consists of a heteromeric tetramer surrounding a calcium ion- selective pore. May also contain additional auxiliary subunits.
Identifier: GO:0036128
Synonyms: CATSPER channel; CatSper channel complex
Parent terms: is a voltage-gated calcium channel complex
